Natural Killer Cell Undefined Human
Homo sapiens, Enrichr library CellMarker 2024

Set type: marker genes of a cell type
Resource: http://bio-bigdata.hrbmu.edu.cn/CellMarker/

Genes (71):
ZAP70 FLT3 ID2 CD2 GMNN EOMES NFIL3 KLRB1 IL2RB GATA3 RUNX1 TOX CD81 NCR2 TBX21 CD160 KIT XCL2 IL15 CD244 SLAMF6 GZMB CD68 FCGR3A TIGIT
CD44 KLRF1 CD38 CD7 CD8A PPP1R9B IL12RB1 GNLY SELL CD34 KLRC3 IL2 NCAM1 CD40LG MME CD226 KLRC1 IL18R1 SLAMF7 PRF1 SIGLEC7 CD69 LY9 NCR1 BAAT
FASLG KLRK1 NCR3 KLRG1 IL17RA LAMP1 ITGAE CXCR3 CCR6 CD3D IL7R IL18 FCGR2A KLRD1 TYROBP IFNG CD27 CD4 NKG7 CCR4 PTPRC
